CAPN10-DT
Homo sapiens, Enrichr library lncHUB lncRNA Co-Expression

Set type: genes whose expression correlates most with the named gene across public RNA-seq samples
Resource: https://amp.pharm.mssm.edu/lnchub/

Genes (100):
- DXO (decapping exoribonuclease)
- KHDC4 (KH domain containing 4, pre-mRNA splicing factor)
- AGAP5 (ArfGAP with GTPase domain, ankyrin repeat and PH domain 5)
- CPT1B (carnitine palmitoyltransferase 1B)
- DYNLT2 (dynein light chain Tctex-type 2)
- COPS7B (COP9 signalosome subunit 7B)
- CLASRP (CLK4 associating serine/arginine rich protein)
- TAF1C (TATA-box binding protein associated factor, RNA polymerase I subunit C)
- LUC7L (LUC7 like)
- DDX39B (DExD-box helicase 39B)
- MAN2C1 (mannosidase alpha class 2C member 1)
- RSRP1 (arginine and serine rich protein 1)
- ZNF783 (zinc finger protein 783)
- CAPN10 (calpain 10)
- METTL3 (methyltransferase 3, N6-adenosine-methyltransferase complex catalytic subunit)
- RBM6 (RNA binding motif protein 6)
- AGAP6 (ArfGAP with GTPase domain, ankyrin repeat and PH domain 6)
- D2HGDH (D-2-hydroxyglutarate dehydrogenase)
- ANKZF1 (ankyrin repeat and zinc finger peptidyl tRNA hydrolase 1)
- ZNF337 (zinc finger protein 337)
- ING5 (inhibitor of growth family member 5)
- CDK3 (cyclin dependent kinase 3)
- TIA1 (TIA1 cytotoxic granule associated RNA binding protein)
- PRKRIP1 (PRKR interacting protein 1)
- PLA2G6 (phospholipase A2 group VI)
- YJU2B (YJU2 splicing factor homolog B)
- MSH5-SAPCD1 (MSH5-SAPCD1 readthrough (NMD candidate))
- GIGYF1 (GRB10 interacting GYF protein 1)
- ARGLU1 (arginine and glutamate rich 1)
- SFSWAP (splicing factor SWAP)
- L3MBTL1 (L3MBTL histone methyl-lysine binding protein 1)
- AKAP8L (A-kinase anchoring protein 8 like)
- AGAP4 (ArfGAP with GTPase domain, ankyrin repeat and PH domain 4)
- NPIPA8 (nuclear pore complex interacting protein family member A8)
- STX16 (syntaxin 16)
- HINFP (histone H4 transcription factor)
- PABPN1 (poly(A) binding protein nuclear 1)
- LY6G5B (lymphocyte antigen 6 family member G5B)
- CENATAC (centrosomal AT-AC splicing factor)
- NPIPA2 (nuclear pore complex interacting protein family member A2)
- NPIPA7 (nuclear pore complex interacting protein family member A7)
- PIDD1 (p53-induced death domain protein 1)
- RBM39 (RNA binding motif protein 39)
- STK25 (serine/threonine kinase 25)
- STK36 (serine/threonine kinase 36)
- NEIL1 (nei like DNA glycosylase 1)
- ZNF785 (zinc finger protein 785)
- TTLL3 (tubulin tyrosine ligase like 3)
- NPIPA1 (nuclear pore complex interacting protein family member A1)
- SDR39U1 (short chain dehydrogenase/reductase family 39U member 1)
- ZNF133 (zinc finger protein 133)
- EME2 (essential meiotic structure-specific endonuclease subunit 2)
- PCED1A (PC-esterase domain containing 1A)
- NPIPB11 (nuclear pore complex interacting protein family member B11)
- RNPC3 (RNA binding region (RNP1, RRM) containing 3)
- TRIM52 (tripartite motif containing 52)
- ZNF692 (zinc finger protein 692)
- PABPC1L (poly(A) binding protein cytoplasmic 1 like)
- FAM156A (family with sequence similarity 156 member A)
- FAM156B (family with sequence similarity 156 member B)
- CHKB-CPT1B (CHKB-CPT1B readthrough (NMD candidate))
- WDR73 (WD repeat domain 73)
- NPIPB12 (nuclear pore complex interacting protein family member B12)
- NPIPB7 (nuclear pore complex interacting protein family member B7)
- KAT2A (lysine acetyltransferase 2A)
- NPIPA9 (nuclear pore complex interacting protein family member A9)
- ZNF514 (zinc finger protein 514)
- C2orf92 (chromosome 2 open reading frame 92)
- SNRNP70 (small nuclear ribonucleoprotein U1 subunit 70)
- TUBGCP6 (tubulin gamma complex component 6)
- TIGD1 (tigger transposable element derived 1)
- NPIPA3 (nuclear pore complex interacting protein family member A3)
- BCS1L (BCS1 ubiquinol-cytochrome c reductase complex chaperone)
- DUSP28 (dual specificity phosphatase 28)
- APBB3 (amyloid beta precursor protein binding family B member 3)
- LENG8 (leukocyte receptor cluster member 8)
- CDK5RAP3 (CDK5 regulatory subunit associated protein 3)
- SAPCD1 (suppressor APC domain containing 1)
- MZF1 (myeloid zinc finger 1)
- CCNL2 (cyclin L2)
- CLK2 (CDC like kinase 2)
- DPH7 (diphthamide biosynthesis 7)
- CEP95 (centrosomal protein 95)
- RHOT2 (ras homolog family member T2)
- DIS3L2 (DIS3 like 3'-5' exoribonuclease 2)
- ATG4B (autophagy related 4B cysteine peptidase)
- CCDC14 (coiled-coil domain containing 14)
- INO80E (INO80 complex subunit E)
- NPIPA5 (nuclear pore complex interacting protein family member A5)
- FAM193B (family with sequence similarity 193 member B)
- TEPSIN (TEPSIN adaptor related protein complex 4 accessory protein)
- WDR90 (WD repeat domain 90)
- SETD4 (SET domain containing 4)
- ANKS3 (ankyrin repeat and sterile alpha motif domain containing 3)
- MSANTD2 (Myb/SANT DNA binding domain containing 2)
- WDR27 (WD repeat domain 27)
- ZNF789 (zinc finger protein 789)
- PILRB (paired immunoglobin like type 2 receptor beta)
- ZNF276 (zinc finger protein 276)
- SH2B1 (SH2B adaptor protein 1)
